Organism: Homo sapiens
Source: Gene Ontology annotations
Aspect: biological process
Evidence codes: IDA direct assay; IEA electronic annotation; IMP mutant phenotype

Genes annotated directly (3):
- MAP3K20 (mitogen-activated protein kinase kinase kinase 20): involved in, IDA PMID:32610081
- SESN2 (sestrin 2): involved in, IMP PMID:24947615; IEA
- DNAJC3 (DnaJ heat shock protein family (Hsp40) member C3): involved in, IMP (has input EIF2S1) PMID:22064321

GO term: negative regulation of translation in response to endoplasmic reticulum stress
Any process that stops, prevents, or reduces the frequency, rate or extent of translation as a result of endoplasmic reticulum stress.
Identifier: GO:1902010
Synonyms: down regulation of protein biosynthetic process involved in ER stress response; down regulation of protein biosynthetic process involved in response to endoplasmic reticulum stress; down regulation of protein biosynthetic process involved in response to ER stress; down-regulation of protein biosynthetic process involved in ER stress response; down-regulation of protein biosynthetic process involved in response to endoplasmic reticulum stress; down-regulation of protein biosynthetic process involved in response to ER stress
Parent terms: is a negative regulation of translation in response to stress; is a regulation of translation in response to endoplasmic reticulum stress
